GO term: low-density lipoprotein particle receptor catabolic process
Species: Sus scrofa
Database: Gene Ontology annotations
Description: The chemical reactions and pathways resulting in the breakdown of a low-density lipoprotein particle receptor molecule, a macromolecule that undergoes combination with a hormone, neurotransmitter, drug or intracellular messenger to initiate a change in cell function.
Identifier: GO:0032802
Synonyms: LDL receptor breakdown; LDL receptor catabolic process; LDL receptor degradation; low-density lipoprotein receptor breakdown; low-density lipoprotein receptor catabolic process; low-density lipoprotein receptor catabolism
Parent terms: is a protein catabolic process; is a low-density lipoprotein receptor particle metabolic process; is a receptor catabolic process
Aspect: biological process
Evidence codes: IEA electronic annotation

Genes annotated directly (1):
- PCSK9 (proprotein convertase subtilisin/kexin type 9): involved in, IEA
